Organism: Drosophila melanogaster
Source: miRecords validated targets

Validated targets (5):
- skl (sickle): PMID 14691535
- E(spl)mdelta-HLH (Enhancer of split mdelta, helix-loop-helix): PMID 16330759
- rpr (reaper): PMID 14691535, 17507927
- E(spl)malpha-BFM (Enhancer of split malpha, Bearded family member): PMID 16330759
- grim (grim): PMID 14691535

microRNA: dme-miR-2a
